# ribosomal large subunit export from nucleus

Organism: Bos taurus
Source: Gene Ontology annotations
Aspect: biological process
Evidence codes: IBA biological aspect of ancestor; IEA electronic annotation

The directed movement of a ribosomal large subunit from the nucleus into the cytoplasm.

Genes annotated directly (4):
- XPO1 (exportin 1): involved in, IBA; IEA
- NMD3 (NMD3 ribosome export adaptor): involved in, IEA; IBA
- SDAD1 (SDA1 domain containing 1): involved in, IEA; IBA
- NUP88 (nucleoporin 88): involved in, IEA

Genes annotated directly: involved in, IBA (6):
- E1BCL3
- G5E619
- LOC132346044 (GTP-binding nuclear protein Ran-like)
- NPM1 (nucleophosmin 1)
- NUP160 (nucleoporin 160)
- RAN (RAN, member RAS oncogene family)

Identifier: GO:0000055
Synonyms: ribosomal large subunit export from cell nucleus; ribosomal large subunit export out of nucleus; ribosomal large subunit transport from nucleus to cytoplasm; ribosomal large subunit-nucleus export
Parent terms: is a ribosomal subunit export from nucleus
